Factor: Zfp57 (zinc finger protein 57)
Species: Mus musculus
Database: ChIP-Atlas target genes
Method: ChIP-seq peaks within 1 kb of the transcription start site, averaged over public experiments; at most 1,000 genes are listed

Genes ranked by mean peak score (1000):
Inpp5f Nap1l5 Fkbp6 Trim80 Plagl1 Nnat Peg3 Snurf Snrpn Sgce Peg10 Zrsr2-ps1 Commd1 Dux Usp29 Fscn2 Impact Mest Pnpla1 Atp9a Bglap3 Asmt Sfi1 Erdr1x Eml2
Dnah17 Dpep3 Clcn4 Oasl1 Coro1c Zdbf2 Rcvrn Pbk Dusp21 Mcts2 Sspn Gm33887 Gstp2 Krtap4-25 Dynll2 Zfp268 Zfp984 Vmn2r4 Pafah2 Ppp1r2 Krtap4-16 Krtap4-21 Krtap4-20 Nat8f2 Pgap6
Cnp Ppp1r14bl Gstp1 Krtap4-1 Ifitm3 Krtap9-3 Krtap4-7 Ggt1 Ccne2 Tmc2 Atf4 Nos1 Rpl39l Krtap1-3 H2al1k Dazl Krtap1-5 Krtap4-23 Kcnab1 Tmem267 Krtap4-22 Abcc12 Krtap9-21 Krtap2-20 Efcab6
Potefam3b Potefam3e Dstyk Rnd2 Krtap9-22 Ces2h Krtap3-3 Arl9 Krtap4-27 Lce1b Krtap4-9 Igfbp1 Sfr1 Rrs1 Cpeb3 Rps29 Krtap9-20 Krtap4-26 Krtap4-13 Krtap10-21 Krtap10-4 Krtap4-8 Gramd1c Krtap9-1 Catsper3
Krtap2-4 Cacng3 Matcap1 Mical2 Krtap2-22 Krtap10-24 Or2bd2 Fut8 Krtap3-1 Krtap3-2 Krtap5-1 Krtap31-1 Rgcc Krtap4-2 Eid3 Adamts12 Rab3a Krtap5-26 Lhcgr Dffb Serpinb1c Krtap10-10 Paqr9 Krtap10-28 BC051019
Angptl6 Krtap10-23 3110040M04Rik Ncoa3 Or2i1 Gm13570 Scgb1b30 Krtap10-22 Or2t45 Smarca5 Krtap1-4 Naglu Kbtbd7 Gm51573 Vinac1 Ttl Fsip2 Enpep Gpd1l Eif2ak3 Ifi44l Hpca Zfp978 Krtap4-6 Krtap10-31
Gm2832 Rpl27a Tmbim4 Zfp991 Susd4 Qrfprl Krtap10-34 H2bc4 H2ac6 Sdf4 B3galt6 Krtap5-23 Zfp180 Ankrd65 Lce1l Klhdc9 Wscd1 Potefam3a Krtap2-21 Fam228a Kcng3 Bckdhb Krtap10-35 Krtap31-2 Krtap10-30
Ddx20 Pgm5 Arap3 Kansl1 Serpind1 Srgap3 Clvs1 Krtap5-5 Gabpb1 Slf2 Gm29733 Pdzrn4 Kcnk4 Zfp982 Usp48 Spop Gabrd Frmd6 Wiz H2-K1 Tfpi2 Krtap12-20 Dgke Nav1 Tmem270
Gm14325 Piwil1 H2-Q4 H13 Krtap12-24 Slc39a3 Flvcr1 Tmem239 Pfn3 Sgpp2 Krtap9-5 Ubr3 B3glct Myh14 Cadm4 Plxnc1 Nptx2 4930402K13Rik Npr2 Meiosin Tmem245 Atpaf1 Mmp28 Kcnv2 Krtap16-1
Flacc1 Cavin3 Alg1 Tcf24 Paip2 Diras2 Tsga8 Slc10a4 Mapk8ip3 Catspere1 Sst Or11m3 Hjurp A730008H23Rik Ptgis Sf3b5 Ywhaq Medag Lmbr1 Gtf3c4 Ddx31 Map3k14 Gad2 Deptor Trim58
Cdc14a Esyt2 Pou4f3 Pdcd2l Gnmt Bbs5 Prlhr Spag9 Lce3d F2rl3 Syt13 Prodh Krtap29-1 Fem1a Fbxo27 Rnaseh1 Crtap Pskh1 Krtap5-25 Smoc2 Ostf1 Nmrk1 Krtap10-29 Myo5c Fgl2
Ermp1 Bcat1 Abtb2 Nufip2 Romo1 Nfs1 H2bc27 Krtap5-20 Ttc17 Fam174c Actn4 Cwc22 Ucn Taf7l2 Ptgir Krtap10-20 Bloc1s4 Tada2b Cfap184 4930544D05Rik Slc1a2 Brwd1 Ksr2 Dynlt2a2 Dynlt2a3
Ddx46 Stambpl1 Htra3 L3hypdh Jkamp Ephx2 Cldn3 Pomt2 Gstz1 Coch Sesn1 Vps26b Snx14 Slc25a32 Ncapd3 Itprid1 Krtap12-23 Dcaf13 Ano2 Tbc1d14 Krtap5-21 Ark2c Slc25a11 Rnf167 Or10ak16
Krtap10-33 Fndc1 Eif4ebp2 Tubb3 Rassf10 Pbp2 Htr5b Dbr1 Or13a19 Dll1 Ca4 B4gat1 Arhgap32 Sh3bp5 Rassf1 Nsfl1c Npbwr1 Akap19 Slc25a31 Ppp2r3d Krtap10-27 Zfp82 Hhex Onecut2 Spg21
H2-L H2-D1 Gabrb2 Tigd2 Ndufc2 Pcnx2 Edem2 Abhd16b 1700025G04Rik Phc2 Pde4dip Mocs3 Dpm1 Ttyh2 Tasp1 Idh2 Erg Cars1 Fndc10 Cbr3 Lce1m Gm21190 Galnt6 Tsks Tcp11l2
Syne4 Niban1 Crebzf Zfp871 H2bc12 H2ac12 Tpm1 Fgd4 Cdadc1 Ndufb11b Lama3 Eif1ad Chmp7 Banf1 Apbb1ip Tomm5 Nup188 Gpn2 Gm13285 Dolk Dtx4 Rer1 Polg2 Pkp2 Nupr2
Morn1 Dcdc2c Polr2b Noa1 Krtap17-1 Jagn1 Dpy19l2 Cldn5 Chst13 Bhlhb9 Atmin U2surp Chrna1 Brdt Or10ac1 Kbtbd13 Capn5 Rexo2 Pde12 Krtap12-1 Zmynd12 Ppcs Noto Matk Dnaaf2
Frmd4a Mlh1 Gk5 Epm2aip1 Dnah10 Tdrd6 Imp3 Panx2 Myo6 Kctd3 Epb41l1 H3c13 H2bc18 Cd209c Ccdc38 Amdhd1 Efhc1 Rbsn Ptpn5 Dixdc1 Cry2 Tmod2 Cfap69 Zdhhc3 Exosc7
Pnpla3 Aqp12 2510009E07Rik Smtnl2 Rab40b Ankrd37 Parp12 Hp1bp3 Cd59a Olfm2 Dusp23 Chpt1 Arpp21 Nrxn1 Nr0b2 Krt6a Fut2b Lypd2 Cwh43 Slc30a1 Myod1 Jph3 Ado Slc22a5 Ghdc
Dcp1b Pcca Cdcp1 Krtap5-4 Adam15 Slc25a54 Gxylt1 Ogfr Gda Frmd4b Fem1b Kti12 Ripk2 Ppp1r3d Fam98a Fam217b Adss Spaca1 Smn1 Rell2 Neurl1a Manba Hdac3 Wdr53 Trp53inp1
Slbp Or2b11 Mylk3 Fbxo45 Pxdn Lce3e Slc25a24 Ptger3 Plaat1 Gm13271 Dync1li1 Brk1 Srsf12 Ric3 Ska3 Nup35 Mrpl57 Tuft1 Ppp6r2 Hdgf Tektl1 Aqp11 Slc23a1 Ncoa4 Il21r
Ift54 Gpr156 Ddx10 Or10am5 Hrh2 Rpn1 Krt32 Zkscan16 Mxi1 Gphr Krtap12-21 Fam3c Zfp598 Pwp1 Kcnk2 Ccdc30 Khdc3 Rps6ka1 Nkain4 Mesp1 Drd1 Ccdc172 Chrnb2 Sstr4 Oprd1
Or2w3 H2bc1 H2ac1 Duxf4 Csnk2a1 Ap3m1 Adk Urgcp Gns Vipas39 Slc35g2 Mtarc1 Mkrn2 Dock2 Cdv3 Ahsa1 Kat6a Zbtb11 Sumf1 Rsrp1 Ppp2r5a Mthfd2 Gm2a Cdc25a Rnf212
Pelo Nfkbil1 Lgi4 Gopc Atp6v1g2 R3hcc1 Mylip Lin7c Exosc3 Chuk Ppat Paics Napg Fam53a D930020B18Rik Vps39 Tmcc3 Rnf212b Lrp11 Cpsf1 Aipl1 Trim14 Spaca3 Frat1 Deaf1
Uqcrc1 Twf1 Srsf7 Saraf Rap1gap2 Plpbp Or2h2 Dynlt1f Dynlt1c Sowahb Sinhcaf Or2w3b Nmu Nckipsd Lce3c Inpp4a Exoc6b Ephb1 Bola1 Slc2a12 Krt28 Hikeshi Ftcd Ecrg4 Scand1
Meiob Kmt2a Cnbd2 Trim24 Prune2 Me3 Enah Cpd Slc12a2 Mboat2 C2cd5 Tssk6 Slc25a36 Rpl34-ps1 Rpl34 Ppp1r12c Pcyox1l Nphs2 Ndufa13 Atp6v0a2 Agpat5 Uck2 Tarbp1 Rcn2 Fgf12
Ephx3 Cpz Abtb3 Nxpe5 Grin2b Fbxo32 Tex12 Syne1 Prkn Pacrg Uggt2 Slc6a15 Slc26a4 Pde6c Fscn1 Fam174b Tmprss12 Spag6l Eml1 Dact3 Tmem135 Ptp4a2 Ntsr2 Klhl9 Cmss1
Cenatac Lamc1 Dbndd2 Trim35 Osbpl6 Myt1l Mrpl44 Igfbp4 Hpcal1 Dhrs11 Derl1 Ddah1 Dcaf8l Syt14 Pstk Cstb Ccdc121 Acat1 Tatdn2 Senp2 Prr23a4 Tgfb1 Cebpe Rnf19b Prss33
Nudc Mark3 Lss Lce3f Gga2 Fam98c Cdkn3 Agtpbp1 Zfp970 Rilpl1 Prcd Grik1 Gipc2 Tomm20 Ralgapb Mthfs Mrpl53 Catspere2 Plbd1 Phlpp2 Nlrc5 Nkx3-1 Mkrn3 Mesd Or11l3
Atrn Xpnpep3 St13 Pigt Myo1b Idh3a Krtap31-3 Dynll1 Cryge Tmem59l Synpo2l Osbp2 Immt Gm4553 Rad51ap1 Krtap28-13 Klhdc10 Dchs1 Ferry3 Capns2 Zfp174 Sfrp5 Rrm2 P3h1 Lrrc43
Lrmda Kcnn3 Csrp2 AU022252 Sacs Nit2 Mesp2 Mblac1 Kbtbd6 Gpr157 Cst3 Ca7 Sbk1 Klf11 Chst5 Rhobtb3 Mlycd Lck Gars1 Cldn18 Cited2 Cacng6 Sfrp4 Rps23rg1 Rpl10l
Msh4 Lgr5 Hexb Ghsr Cnnm2 Ache Pcx Ndufab1 Gjb2 Cd84 Amz1 Zkscan7 Il12rb2 Cxcl12 Aurkaip1 Rgs6 Layn Drd3 Cd300a Ace Zfp971 Tox2 Neurog1 Ctbs Cenpe
Bbs2 Atp13a1 Asz1 Anxa6 Agfg1 2510002D24Rik Spock1 Sema6d Gp9 Slc60a2a Hadhb Hadha Gltpd2 Wasf2 Tmem250 Sv2b Marchf11 Mapk3 Mal2 Gm27021 Fjx1 Emc8 Cox4i1 Bnip3l Slc17a6
Qki Nadk Ascl1 Timp2 Slc1a1 Rnf225 Rbm48 Pex1 Palld Igdcc4 Hspa5 Hscb Dynlt1a Chek2 Spesp1 Morn4 Mfap3l Adar 4930524B15Rik Zcchc7 Usp8 Uggt1 Slc7a10 Mrc2 Kndc1
Gpr150 Arhgef15 Vim Ttc41 Sult4a1 Qsox2 Marchf4 Klhl42 Fat1 Cfd Nrip3 Lonp2 Kncn Eva1c Chka Actrt3 Pld6 Ldah Golgb1 E2f6 Dync1h1 Ctnnd1 Cdc42bpb Btbd18 Tcte3
Rbpms2 Mtarc2 Iffo2 H3c6 Pla2g15 Lrrc38 Epb41 Ankrd54 1810055G02Rik Zfp382 Polq Oxtr Htra4 Chn2 Acot12 Twist2 Snx8 Psmc2 Prkacb Pdk4 Mpv17l Gm3752 Espn Eif4ebp1 Dnajc2
Clvs2 Skp2 Lmbrd2 Icmt Fam43b Dnm3 Dmrta1 Cgrrf1 Nrdc Nip7 Mars2 Lamc3 Cog8 Asap3 1700012B09Rik Tmem229a Thoc3 Slc26a10 Pde8b Pde11a Olig3 Mcc Htra1 H2-Q9 H2-Q7
Sdr42e2 Cthrc1 Trap1 Ltb4r2 Ipo11 Gm13287 Frmd3 Fbxw9 Phospho1 Nfix Mnd1 Lim2 Kcnmb4 Gpr37 Gpr26 Edem3 Commd7 Celf4 Alox5 Serpinb6a Ripk1 Paip1 Otud7a Or10c1 Nceh1
Fgf4 Cpne7 Cldn12 Ccn2 Bloc1s3 Alkal2 Zc3hav1l Timm8b Spdye4b Sdhd Reep5 Rbak Prex1 Morc2a Med17 Fancm Pabir1 Dus2 Ddx28 Ddx19a Appl1 Adcyap1r1 Abca5 Zfp867 Trim72
Sfswap Rph3a Rhpn2 Pigz P2rx5 Klhl22 Gpr6 Fem1al Cdk10 B4galnt4 Zfp398 Slc6a11 Rhoj Opn3 Gas2 Fancf Acot5 Zfp637 Trpc4ap Rab27a Pgrmc2 Pex2 Parp16 Klk9 Hsd17b12
